# hsa-miR-128

Organism: Homo sapiens
Source: Harmonizome dataset TargetScan Predicted Conserved microRNA Targets
Set type: microRNA
Association: target gene-microRNA associations predicted using conserved miRNA seed sequences
Measurement: association by computational motif search

Genes (1037):
HOXA13, YWHAB, ZC3H12D, GLTP, LRP2BP, SLC22A23, APBA2, NEK2, CLPP, CASC3, UBR1, UBR5, GRIK3, PDE8B, PRKX, TMEM167A, VEGFC, PHB1, SEC24A, PDE3A, FBLN2, FAM184A, SFXN2, LBH, EML1,
PLCH1, PDIA5, RCOR3, RNF144A, RNF182, PITHD1, GCNT2, RAB33B, SLC35F3, RGS6, PDHX, EGR3, NREP, LAPTM4B, H3-3B, MIR1915HG, PAIP2, ASCL4, MSL1, SCAI, RUVBL2, DCP1A, RGL2, SH3BGRL2, PAX9,
DCUN1D4, MTSS2, IGLON5, TTC39A, MIER2, ORC5, CYP39A1, CCNI2, PDPN, TMTC2, RELN, ISL1, TCEANC2, WDR7, PHGDH, COL21A1, ALG9, SEC22A, MAPK14, SH2D3C, SLC24A4, DISC1, ABCA12, SGMS1, NFX1,
OPHN1, EIF2S2, SLC39A13, SMURF2, PLK2, RAB20, PNRC2, NXT2, RET, NRBF2, ALDH4A1, IRF4, POGLUT1, WBP1L, UNC80, F3, SAMD9L, ARMC8, CAPN7, CCDC71, NPTXR, ECE2, BAG2, ATXN10, AK4,
NEUROD6, COMMD3-BMI1, EPHB2, UBE2NL, ARRDC4, IRS1, UBE2N, UNC13C, THAP2, THAP11, SZRD1, BMI1, APOLD1, PPP1CC, SAMD10, ARHGAP12, RESF1, SRGAP2, CSF1, RCAN2, OPA1, PDK1, MAPKAPK3, SV2A, AMMECR1L,
NGFR, NAP1L5, SLC25A25, EFR3A, OSBPL10, ZFP36L1, NALF1, SHF, HYCC2, CA12, WNK1, GRIA1, SOX7, GATA6, SCAMP3, SRPK2, ITCH, CDH24, POGZ, BCORL1, ABCB9, RAP1B, FNDC4, MAPK8IP3, DIDO1,
GREM1, MAP2K7, RETREG3, STX7, TTC39B, MOSPD3, PTPRB, TRIM67, LINC03040, CDS1, PPME1, SRP72, EEIG1, SMIM17, TMEFF1, DVL2, PRKD1, HDAC5, ABHD17B, RASGEF1B, TMSB10, KCNK10, GTF2A2, MOSMO, HIC1,
CLCN6, ERC2, MSANTD3-TMEFF1, RYBP, FAM177A1, PIGZ, CCDC92, PRR12, SOCS6, ITGA5, DLGAP3, ZFHX3, HAND2, CEMIP, PCM1, PFKL, CITED2, CABP1, G6PC3, JCHAIN, RPS6KA5, UBE2W, ARHGEF11, DIRAS1, TLX1,
LCORL, ATP8A1, JAG1, PPP4C, TFEB, ABCB10, TGIF2, MEGF11, HOXA9, CRKL, SMAD2, LETMD1, XPR1, MAP3K2, MDFI, CA10, CXCL2, HECTD1, PLAGL1, TMEM25, NEO1, DOT1L, BAZ2B, SASH1, MTMR10,
YPEL3, ACVR2A, TMX1, MIPOL1, PDE10A, GNB5, SETD7, ZNF618, PDLIM2, PPFIA2, TXNDC5, ATP11B, MCF2L, SPG21, AFF4, KLHDC8A, STIM2, NIPBL, DCAF7, SLC6A17, APLNR, ALDH1L2, CTDSP2, NEUROD4, EN1,
NMUR2, RNF38, STK35, NPTX2, GCC1, MNT, FOXQ1, SMARCA2, C2CD2, ZNF652, TMEM64, GATAD2A, PTPN9, PFKFB4, PSME3IP1, NIBAN1, MFSD2A, HAO1, IGSF3, NRIP2, CBX5, CLIC4, ZKSCAN2, SAYSD1, CHTF8,
ARPP21, SH3RF1, CA7, SS18, TMEM229A, BEND4, FUBP3, DCC, DCX, MAPK6, FBXO33, MET, ZNF385C, MAPK10, SET, SP2, KAT7, WNT3A, SAMD12, RAB34, RNGTT, FRYL, MIEF1, CDR2L, KCNK2,
ERP44, MED13, TRIL, EID1, CCNT2, ARHGAP19, UBE2E2, TMPRSS7, PHF20, RND3, COL11A2, TFDP2, DPYSL5, NALF2, UBE2K, NAA15, TMEM266, CABLES2, MAPRE2, PDE6D, MLLT10, STRN4, MVB12B, NFIA, TXNIP,
ARHGAP23, TAF4, TRIM23, ZNF827, DRP2, DIRAS2, KSR2, TPD52L2, AFF3, PFKM, TBC1D9B, CIPC, POM121, LRRFIP1, IPO7, SLC39A11, TUB, CORO1C, SNAP25, LASP1, POM121C, VPS4B, NCAN, MTMR4, CCDC88C,
SEC61A1, ADCY3, CKAP4, KLF4, KDM7A, TMEM132E, SLC39A10, TAL1, PDE7B, PPARG, GIGYF2, SERTAD2, GRB2, GABBR1, ARHGEF37, P2RX1, SPATA2, ERICH3, FOXP2, ECE1, MMD, COL5A1, OSER1, DDAH1, GALNT7,
MARCHF5, NAB1, PTPRT, CEP135, EDRF1, CDIP1, FXR2, AK2, FOXO4, TSC1, RALGAPA2, NTRK3, HNF4G, BEX3, SPTY2D1, VANGL1, DDX6, TCF4, NR2F6, NR2F2, NABP1, BLOC1S5, GABBR2, SEPTIN3, STK24,
DOCK11, LDLR, ZHX1, LRATD2, NPAS3, SYNDIG1, UST, USP42, GPX8, KCNA4, NRP2, SFRP1, TNRC18, SUCO, WSB1, TMEM151B, ATP6V1A, TXLNG, HAPLN1, FAM133B, WNK3, ITSN2, FAM193B, AMER2, DAZAP2,
CCNK, PSEN1, MAST4, GORASP1, GNG12, SIRT1, REPS1, CCDC88A, STK40, CTH, ERLEC1, TMUB1, INSM1, FBXL20, CDH11, DDHD1, EPB41L4A, SAR1A, STAG1, GCC2, PNISR, CCN4, HCN4, BHLHE41, UBN2,
IFFO2, SNX18, VASH2, CALN1, CSRP2, MICAL3, BLTP1, ADORA2B, LMBR1L, PLCL2, MATN3, PHC2, FZD3, PIK3R1, SP4, PLEKHM1, ZBTB39, PTGER3, NETO1, PTGFRN, DTX1, BMPR2, NEBL, NRK, NUP210,
DMTN, CACNA2D3, PTPN5, SMG1, APPBP2, SSH1, MYSM1, KITLG, SLC6A1, NKX3-2, RAB11FIP1, NLN, PELI2, SMPD3, NCOA7, DNAJC13, FAM222A, ULK1, RPGRIP1L, AGO2, LPAR6, GSK3B, NHS, MTURN, TRIM46,
EDEM3, VANGL2, ADGRG6, SLC7A14, UPF1, CNTN2, ANKRD40, MED14, LAMC2, C11orf58, BAHD1, KCNAB1, SHANK3, SLC35F1, TMBIM6, SMAD5, WASHC4, GRIA3, NAV2, LHX1, RNF139, TBC1D22B, RO60, ZMAT3, SRSF1,
PLPPR1, GSPT1, CCNG1, RERE, MPPED2, NEDD4, ADCY2, LMTK2, PDGFRA, PTGDR, ITPKC, LIMK1, HOXB8, IKZF1, BACE1, RNPEPL1, FBXO21, FLRT3, MBTD1, ARFGEF1, PARD6B, ELMO1, SEMA6D, NDUFS4, ATP9A,
PDS5B, HOXA10, MEIS2, KCNA1, NPEPPS, TAF5L, TET1, MAP2K4, CREB1, RAB24, FBXW7, CACNA1A, CCDC149, NF1, SORL1, LIN28B, BEND3, SLC7A11, SPTLC2, DKK2, EIF5, NDST1, FAM78A, TMEM233, RPN1,
STK39, ELOVL4, DUSP5, GPAM, MAP4K5, GRM5, NOL4, MN1, ZZZ3, CNR1, PKIA, ABL2, ADCY7, B4GALT3, KCTD4, SP1, BMP3, TGOLN2, ARX, RAPGEF2, GRIA4, PALM2AKAP2, NEK6, CCNJ, SLC5A3,
ATP5MC3, TAPT1, DROSHA, NUS1, CCDC28B, EYA4, SLC30A7, TOR1AIP2, TSTD2, SATB2, TMCC1, SPTBN1, C19orf81, SYNRG, FAAP100, MICU3, TACC1, CNN3, GSPT2, RAI14, POU2F3, ACTA2, NR5A2, VAV3, TRAPPC8,
SHOC2, RARA, PLAA, SEMA7A, NEURL1B, SLCO5A1, OTX2, NCS1, DLL4, FBRSL1, SLCO3A1, SRL, TENT4A, ARF3, CACNG2, TNPO1, LSM12, NEURL4, RLIM, ADCY6, HMGB3, GNS, RGS17, INSR, STAB2,
SESN2, GFPT2, EHD3, C1orf52, SPRY2, UNKL, FNDC10, MAN2A1, ENDOU, FGF14, JMJD1C, PAIP2B, GOSR2, DCUN1D5, PANK1, THRA, NRARP, HEG1, LANCL3, PDE1B, VAT1L, CLCN5, TLK2, PDE3B, C11orf87,
RIPOR2, BCL3, ARB2A, DENND1B, ZNF783, EBF4, MTCL2, PAPPA, GXYLT1, ATPAF1, CLSTN2, E2F7, DTX4, PPM1E, LPCAT1, LYPD3, PHF6, FADS1, AXIN1, DEPDC1B, ITGA2, ZCCHC24, TEAD1, PEDS1-UBE2V1, RXRA,
HBEGF, TCIM, UBE2F, UBE2V1, RRAS, FGD6, MBD2, TAB3, NEMP2, TRABD, HNRNPF, LYSMD3, MGAT1, ARID3B, HLX, CISD2, RUNX1, EEPD1, RREB1, FOXO1, PLEKHH1, RBPMS2, FBLN5, LITAF, WDTC1,
SIK1, HTT, STAC, HOXC6, ELFN2, ZFHX4, CSDC2, HOXA5, CSRNP1, KLF3, MFHAS1, TBC1D13, SMAD9, SNAI1, PLAG1, N4BP1, PLPPR5, TMEM9B, FRMD4A, IPMK, HDAC4, RUFY3, RNF141, DCAF17, FAXC,
EFNA2, ZNF280C, BRSK1, CCDC120, PPM1H, PDPK1, GATA2, LIFR, CD2AP, CHST1, CPEB4, PTCH1, TLNRD1, PLXND1, EN2, ABCA1, ZBTB42, QKI, CYB561D1, GRAMD2A, ST6GALNAC3, NR1D2, NAIF1, LIN28A, TMEM87B,
NKTR, ZNF608, NIPAL4, FRS3, ADAMTS10, KBTBD11, RALGPS1, ING5, OAF, MYT1, FURIN, STIMATE, CANX, PLEKHH2, HYCC1, PLPP3, KMT2C, COLGALT2, RUNDC3A, ACVR1C, SOX11, PPP1R9A, STX1A, TIA1, USF3,
STK38L, JMY, ZFP36L2, CDK18, EPB41, TBP, ATP10B, MAN2A2, SOWAHA, APBA3, MANEAL, DTNA, GFOD1, SEMA6A, PELI3, BTG2, SOS1, APAF1, MARCKS, PXN, GRIN2D, CAMK2A, FAM222B, GAB1, ANK1,
SLC10A7, AFAP1, SLC6A6, ARID2, PHLPP2, TMEM170B, ERG, GNA12, ZNF385A, NOVA1, B3GNT7, SUZ12, MYH10, MYOCD, CCDC134, ELOVL6, KLHL18, NAA50, VPS37A, NOTCH2NLA, TGFBR1, PLAGL2, ASAP1, LCOR, TMEM248,
SYDE1, ADAMTS5, CACNB2, PCNX1, CCM2, NCBP3, ZBTB34, GDF6, FOXN4, NCOA1, FOXP4, AGRN, SS18L1, SLC38A4, MTDH, CDH5, PITPNM2, CXADR, GRSF1, LEP, PRDM16, AGFG1, TMEM123, SBNO1, BBC3,
PRRG1, MGAT4B, GGA2, EHF, FOSB, ARHGEF6, NXF1, HYOU1, PRPF19, BRPF3, STX16, EPB41L1, PPIF, KLHL4, ONECUT2, GPD2, SURF4, EDAR, SRCIN1, ADGRD1, SCD, CBFA2T3, STEAP3, TTC9, PPARA,
YES1, TAOK1, ZNF24, LZTS3, ELL2, SPOPL, KIAA0232, CREBRF, YPEL2, GAREM1, TTC28, LRP6, EDNRA, KPNA3, NAV3, MED12L, CDC14B, DNAAF9, POU2F1, VGLL3, CPEB3, LSAMP, SAMTOR, SIPA1L3, OTULIN,
SMCR8, E2F6, CDS2, USP46, ANKS1A, KBTBD8, MOB1B, FZD7, CCNY, PGAP1, NFASC, ARID1B, FAT3, LIN7C, KCNN3, BRWD3, KIAA1549L, TRERF1, ABHD5, FAM120C, CNOT6, SYT1, SYT2, GNA13, EBF3,
AGPAT3, SHE, TNRC6B, ATP2B1, CHIC1, RIMS3, IQSEC1, MPP2, C6orf120, ARHGAP32, CABLES1, DCBLD2, CPD, IKZF2, LARP4, LOX, THRB, HUNK, NPTX1, DNAJC3, FOXN3, PDP2, ZC3H12C, ENAH, KLHL31,
RAB15, DCP2, TMED5, RSBN1, PEG10, PCGF3, C1orf21, KMT2A, TGFBR3, E2F3, DENND11, IGF1, RORA, WIPF2, DPY19L3, RICTOR, RPS6KB1, KIAA1549, NFAT5, MDM4, PHF24, HIP1, TMEM132E-DT, SHISA6, GFPT1,
INO80D, SERBP1, ZC3H12B, CCDC6, NSD1, KPNA6, PEAK1, CTDSPL, SFMBT2, CRTC1, MIER3, SLC1A2, ADAM19, HIPK2, PGM2L1, TMEM178B, ILDR2, SCN3B, MED1, METTL8, NCAM1, TANC2, GDF11, KCMF1, SPRY3,
LMX1B, DLG2, TRAF3, CCDC85C, MDGA1, FUT9, PTGR3, NFIB, ZNF704, POFUT1, MAFG, NACC2

Link: http://www.targetscan.org/cgi-bin/targetscan/vert_70/targetscan.cgi?mirg=hsa-miR-128
